# DMC1

Organism: Homo sapiens
Source: Harmonizome dataset Pathway Commons Protein-Protein Interactions
Set type: interacting protein
Association: protein-protein associations from low-throughput or high-throughput protein-protein interaction data
Measurement: association by data aggregation

DNA meiotic recombinase 1. This gene encodes a member of the superfamily of recombinases (also called DNA strand-exchange proteins). Recombinases are important for repairing double-strand DNA breaks during mitosis and meiosis. This protein, which is evolutionarily conserved, is reported to be essential for meiotic homologous recombination and may thus play an important role in generating diversity of genetic information. Alternative splicing results in multiple transcript variants. [provided by RefSeq, May 2013] (NCBI Entrez Gene Database, 11144)

Genes (13):
RPA1, TEX15, HNF4A, RAD51C, RAD51AP1, MSH4, PSMC3IP, DNAJA3, MND1, BLM, RAD51, BRCA2, RAD54B

Link: http://www.ncbi.nlm.nih.gov/gene/11144
